Organism: Schizosaccharomyces pombe
Source: PomBase single-locus phenotype annotations

Genes whose perturbation gives this phenotype (1):
- hrp1 (CENP-A chaperone, CHD family Hrp1): hrp1delta (deletion, Chromatin immunoprecipitation experiment) PMID:15908586

Phenotype: increased chromatin binding at centromere central core
A molecular function phenotype in which occurrence of chromatin binding to the chromatin central core by a gene product (usually a protein) in a mutant is increased. The affected gene product may be encoded by the mutated gene, or by a different gene, and may normally bind DNA, protein, or both in chromatin.
Identifier: FYPO:0008062
Parent terms: is a increased chromatin binding
